PMC3260807 F4
Homo sapiens, Enrichr library PFOCR Pathways 2023

Study: PMC3260807
Set type: genes read from a pathway figure of a published paper
Resource: https://pfocr.wikipathways.org/

Genes (9):
- ATM (ATM serine/threonine kinase)
- BRAF (B-Raf proto-oncogene, serine/threonine kinase)
- CIC (capicua transcriptional repressor)
- DDR1 (discoidin domain receptor tyrosine kinase 1)
- MDM2 (MDM2 proto-oncogene)
- MTOR (mechanistic target of rapamycin kinase)
- PDK1 (pyruvate dehydrogenase kinase 1)
- PTEN (phosphatase and tensin homolog)
- RICTOR (RPTOR independent companion of MTOR complex 2)
